DIFLUOROBENZTROPINE
Homo sapiens, Probes & Drugs

Targets (22):
- HTR3A (5-hydroxytryptamine receptor 3A): biochemical pActivity 5.68
- SLC6A2 (solute carrier family 6 member 2): biochemical pActivity 6.21
- ADRA2B (adrenoceptor alpha 2B): biochemical pActivity 6.63
- ADRA1B (adrenoceptor alpha 1B): biochemical pActivity 6.58
- HRH2 (histamine receptor H2): biochemical pActivity 6.23
- HTR1D (5-hydroxytryptamine receptor 1D): biochemical pActivity 5.95
- DRD2 (dopamine receptor D2): biochemical pActivity 6.12
- SIGMAR1 (sigma receptor chaperone 1): biochemical pActivity 7.0
- HTR2A (5-hydroxytryptamine receptor 2A): biochemical pActivity 7.76
- ADRA2C (adrenoceptor alpha 2C): biochemical pActivity 7.35
- DRD3 (dopamine receptor D3): biochemical pActivity 6.89
- DRD5 (dopamine receptor D5): biochemical pActivity 6.41
- CHRM3 (cholinergic receptor muscarinic 3): biochemical pActivity 8.23
- HTR6 (5-hydroxytryptamine receptor 6): biochemical pActivity 6.43
- CHRM1 (cholinergic receptor muscarinic 1): biochemical pActivity 7.98
- SLC6A4 (solute carrier family 6 member 4): biochemical pActivity 5.38
- ADRA1D (adrenoceptor alpha 1D): biochemical pActivity 7.24
- ADRA2A (adrenoceptor alpha 2A): biochemical pActivity 6.62
- HTR7 (5-hydroxytryptamine receptor 7): biochemical pActivity 6.9
- SLC6A3 (solute carrier family 6 member 3): biochemical pActivity 7.66
- CX3CR1 (C-X3-C motif chemokine receptor 1): cellular pActivity 5.48
- CHRM2 (cholinergic receptor muscarinic 2): biochemical pActivity 7.31; cellular pActivity 5.38
